# [phosphorylase] phosphatase activity

Organism: Mus musculus
Source: Gene Ontology annotations
Aspect: molecular function
Evidence codes: IEA electronic annotation; ISO sequence orthology

Catalysis of the reaction: [phosphorylase a] + 4 H2O = 2 [phosphorylase b] + 4 phosphate.

Genes annotated directly (3):
- Ppp1r3e (protein phosphatase 1, regulatory subunit 3E): enables, ISO
- Ppp1r3c (protein phosphatase 1, regulatory subunit 3C): enables, ISO
- Ppp1r3b (protein phosphatase 1, regulatory subunit 3B): enables, ISO; IEA

Identifier: GO:0050196
Synonyms: phosphorylase phosphatase activity
Parent terms: is a phosphoprotein phosphatase activity
